# ZNF711 (ZFX family zinc finger ZNF711)

Organism: Homo sapiens
Source: ChEA3 tissue library, ovary
Content: genes co-expressed with the factor in samples of this tissue

Co-expressed genes (300):
CWH43, AC005255.6, PRAMEF2, ACE3P, FOXR2, ALOX12P1, OR10AB1P, SUGT1P2, AC112198.1, RP11-261C10.8, CT45A11P, MRPL48P1, RP11-277I20.3, RAC1P6, RP11-206P5.1, RP11-700P18.1, UTY, CNOT7P2, RP11-611L7.2, CTD-2057J6.2, TNPO1P3, NOC2LP2, IGBP1P3, AC009274.6, CUZD1,
RP11-635O16.1, RP5-828K20.1, RPL23AP93, CCDC116, DEFA10P, VN1R1, NAT8B, DSTNP4, RP11-96L14.7, RHOT1P1, ENO1P3, IGBP1P5, RP11-497H16.5, AC074141.1, ENO1P2, RBM22P1, KRT18P57, FSCB, SPATA7, CTB-167G5.6, SLC6A3, COL6A4P2, OR7E101P, EIF4A1P8, GJD4,
RP11-578O24.2, RFT1, GAPDHP75, LILRB5, OR51G2, KIF4B, DUX4L51, FSAF1, RP11-357K9.2, RPL23AP32, ZNF676, OSTCP1, RPL23AP34, MSNP1, NYX, ZNF174, MSANTD2, CFL1P2, HNRNPA1P68, NODAL, RP11-227D13.2, SPATA3, RPS20P33, AGBL2, ZNF835,
MFAP1, HMGB1P27, GJD2, BPIFA3, PALM2AKAP2, CIMAP1D, FDPSP8, KYAT3, RCC2P7, TERB1, SERF1A, SNRPD1, TMEM253, MAPK8, RP11-175P13.3, KDSR, CENPIP1, DYNAP, MRLN, NPAP1P2, SYN3, ZNF544, NCR3, BCO2, PSAPL1,
HMGB3P8, TUBB8P7, FDPSP1, ZP4, FRMPD1, ABCB10P1, SAYSD1, KIR2DL1, KRT8P12, FAM90A27P, NDUFA5P11, AC011242.5, MLIP, PGBD3, OR2AT4, TTC23, TRIM5, NIM1K, RNF39, EIF4A1P9, MTCO1P25, PEX5L, PHTF1, QRSL1P3, RP4-775C13.1,
IFNG, KLHL2, TRIM7, AC013410.1, MYOCD, NFE2, RP11-234A1.1, RALGPS1, ITK, SOCS7, FBXW10, TBX6, EGFLAM, FDPSP5, POFUT3, TNPO1P2, CCDC170, RP1-140J1.4, TSPO2, ZCCHC18, TRGC2, PTPN13, CCT6A3P, RP1-232L22__B.1, RP11-20L24.1,
CA14, DUSP28, AC024560.3, BRWD1, PKMP2, PLEKHD1, ZNF501, SERPINE3, NUP35, ZNF311, LMX1A, FAR2P2, CEP57L1, RP11-530N7.2, RPS2P52, DYNC2LI1, POMZP3, TMPRSS11BNL, GRAMD4P7, AC009060.2, MTND5P11, ERCC8, MTCO1P55, NAA16, IL17RD,
H3P16, BBX, PHKB, VPS33A, ARHGAP6, FOXD2, PPP1R14BP2, TAS2R3, CT45A2, C1orf146, ZYG11A, LETM2, CTD-2262B20.1, MID2, GHDC, FPGT-TNNI3K, HCG27, CALHM5, COLQ, TMEM78, CLIC4P1, LL0XNC01-116E7.1, RP1-164F3.8, SLC47A2, TAS2R43,
LRRIQ1, RP11-562A8.1, FMO2, ACSBG1, ZNF204P, RP11-757F18.3, DSC1, RP11-793H13.10, GGCX, FHIT, HSH2D, ZNF669, VMAC, MNS1, PLD1, PRPF39, UBXN1, PRR23C, SEC14L1P1, ZNF235, CDC73, CNTNAP3P1, MRPS31P5, DCSTAMP, PDILT,
ECPAS, ARMC2, TRIM6, MSS51, PDZRN4, ZSCAN12, ALG9, FBXW12, ZNF385D, RASGRF1, WDR19, LYPD5, ZNF773, PIP5K1B, ADGRB3, PCCA, LINC03042, PKD1L1, RP11-382A20.3, FAM216A, ASCC1, SLC13A1, ESRRAP2, LARP7, CCDC74BP1,
ZNF532, TRAM1L1, GZMA, APOBEC3D, ZNF549, KBTBD4, EYS, TARS3, SPARCL1, XXBAC-BPG181M17.5, OR1I1, ZNF625-ZNF20, LGI4, UBE2D1, ACKR1, BMS1P8, CEP95, CTSW, RIBC2, RMDN2, FNBP4, FBXL22, TH, AC069063.2, RP11-454F8.2,
CCDC152, RCN1P2, RNF138P1, GU182352.1, RPL17P50, RP11-492I2.1, PCBD2, ZNF287, SRSF6, BCKDHB, OR52N3P, RP11-667M19.9, NLGN1, GMPS, DGAT2, ZNF85, HAT1, GABRA2, REPS2, GAL3ST2, LNX2, SLITRK5, EEF1A1P14, ZNF140, DENND4A
